# cell fate determination involved in pattern specification

Organism: Caenorhabditis elegans
Source: Gene Ontology annotations
Aspect: biological process
Evidence codes: IMP mutant phenotype

A process involved in commitment of a cell to a fate in a developmental field. Once determination has taken place, a cell becomes committed to differentiate down a particular pathway regardless of its environment.

Genes annotated directly (1):
- cnt-2 (Arf-GAP with ANK repeat and PH domain-containing protein cnt-2): involved in, IMP PMID:21596567

Identifier: GO:0060582
Parent terms: is a cell fate determination; part of cell fate commitment involved in pattern specification
